Organism: Canis lupus familiaris
Source: Gene Ontology annotations
Aspect: biological process
Evidence codes: IBA biological aspect of ancestor; IEA electronic annotation

Genes annotated directly (1):
- SLC38A3 (solute carrier family 38 member 3): involved in, IBA; IEA

GO term: histidine transport
The directed movement of histidine, 2-amino-3-(1H-imidazol-4-yl)propanoic acid, into, out of or within a cell, or between cells, by means of some agent such as a transporter or pore.
Identifier: GO:0015817
Parent terms: is a basic amino acid transport
